Organism: Homo sapiens
Source: Harmonizome dataset GO Molecular Function Annotations 2023
Set type: molecular function
Association: gene-molecular function associations from curated gene annotations
Measurement: association by literature curation

Genes (12):
- CCT8L2 (chaperonin containing TCP1 subunit 8 like 2)
- KCNMA1 (potassium calcium-activated channel subfamily M alpha 1)
- KCNMB1 (potassium calcium-activated channel subfamily M regulatory beta subunit 1)
- KCNMB2 (potassium calcium-activated channel subfamily M regulatory beta subunit 2)
- KCNMB3 (potassium calcium-activated channel subfamily M regulatory beta subunit 3)
- KCNMB4 (potassium calcium-activated channel subfamily M regulatory beta subunit 4)
- KCNN1 (potassium calcium-activated channel subfamily N member 1)
- KCNN2 (potassium calcium-activated channel subfamily N member 2)
- KCNN3 (potassium calcium-activated channel subfamily N member 3)
- KCNN4 (potassium calcium-activated channel subfamily N member 4)
- KCNU1 (potassium calcium-activated channel subfamily U member 1)
- PKD2L1 (polycystin 2 like 1, transient receptor potential cation channel)

Set: calcium-activated potassium channel activity
Catalysis of the calcium concentration-regulatable energy-independent passage of potassium ions across a lipid bilayer down a concentration gradient. (Gene Ontology, GO_0015269)
Link: http://amigo.geneontology.org/amigo/term/GO:0015269
